# protein autoubiquitination

Organism: Homo sapiens
Source: miEAA, miRPathDB GO Biological process mature

microRNAs (9):
- hsa-miR-130a-3p
- hsa-miR-21-5p
- hsa-miR-146a-5p
- hsa-miR-301a-3p
- hsa-miR-301b-3p
- hsa-miR-130b-3p
- hsa-miR-4295
- hsa-miR-3666
- hsa-miR-454-3p
